# paroxysmal nocturnal hemoglobinuria

Organism: Homo sapiens
Source: GenCC gene-disease validity submissions

Genes (1):
- PIGA (phosphatidylinositol glycan anchor biosynthesis class A): supportive (unknown, Orphanet) PMID:22305531

Identifier: MONDO:0100244
